# GO0032088 negative regulation of nf kappab transcription factor activity

Organism: Rattus norvegicus
Source: miEAA, miRWalk GO mature

microRNAs (2):
- rno-miR-21-5p
- rno-miR-146a-5p
